SNX20 (Homo sapiens): relations recorded in MSigDB transcription factor motif sets

SNX20 has its expression controlled by ETS2; GATA4; PCBP1.